Organism: Homo sapiens
Source: Enrichr library TargetScan microRNA 2017
Set type: predicted targets of a microRNA
Resource: http://www.targetscan.org/

Genes (887):
SYNDIG1, TMEM145, GRK3, DLX1, VAMP1, LARP4B, IFITM10, TLX2, APH1B, SRSF1, CAAP1, PRDM16, ANKRD12, SGCD, UVRAG, TAOK1, ACAP3, ZNF490, SLC23A1, TOR4A, BCAS4, DGKD, HHIPL1, DIRAS1, LSM12,
STXBP1, C20orf203, PMPCA, EFNA5, CCNI2, DUSP4, CYTH1, FAT1, C1orf159, SLC7A1, CCL22, UBE2J2, ATRN, WDR55, DHX37, ATG101, ZBTB42, C6orf132, COL6A1, AGAP3, DNAJB12, ANP32A, EXTL3, GNA15, GRIA4,
THRAP3, CTAG2, KCNK15, ZBTB7A, POLR3H, CMKLR1, PLIN4, RUNX3, ITPK1, NBPF3, CPPED1, PRDM15, RTP1, ARID5A, SHISA7, ARHGAP29, PTP4A3, EHBP1L1, S100B, RUNX1, RAD51B, CDKN1C, ANKRD33B, FAM110D, FOXRED2,
VWA1, CEP20, TNS3, AMMECR1L, SPEF1, PLEKHG4B, PRDM12, GALNT9, AKT2, WWC2, RSPO2, VANGL2, P2RY11, TBC1D1, VAV2, RPH3A, RTF1, RPL10, ARHGAP35, ILDR2, CCM2L, RSAD2, NKD1, DUSP2, ATOH8,
PPAN-P2RY11, FKBP5, AMMECR1, RBMS2, GAMT, PRIMA1, NEK6, SPTB, CABP5, UMPS, NUMBL, TSPAN4, RAB3IL1, STAT5A, TTC9, PNMA8B, TRAM2, GABBR2, TBCC, RNF40, HNRNPL, TMEM164, DEFB104A, SEMA3G, SLCO3A1,
TGM3, DDX17, CHD4, RHOBTB1, PWWP2B, N4BP1, KSR1, ATXN7L1, UBOX5, ASRGL1, OPN4, LINC02897, TMEM114, OPA1, NEK9, DEFB104B, ZIC1, CHD3, NPRL3, TPMT, IGSF3, TAB3, CNTF, NAGPA, KLC3,
ZNF445, TMEM184A, ST8SIA2, NACC2, PPARD, USP40, SNCA, TEPSIN, AEN, SLC19A1, HCFC1, ARSG, FGF11, LEMD2, HOXA10, TRERF1, OSBPL5, CLDN5, LPCAT3, SDHAF2, FJX1, MELTF, ZFYVE27, TMEM139, DOK7,
RFLNA, HOXD11, S100A3, PRKACA, DHX15, KCNJ11, OLFML2A, SNN, DIABLO, N4BP3, MYO3A, POLR2L, FXR2, MMP25, RBM42, MAGIX, FOXD4L6, KCNK7, FOXL1, VPS26B, FAABTP, TMEM221, NELFCD, POM121C, SDF4,
MYADML2, TLCD3B, UTP14C, VMA21, ZBTB34, ZNF689, AKT1S1, GPR153, CYP26B1, WDR86, RAP1GAP2, C15orf40, FZD1, MAP3K2, SPATC1, CLXN, CTAG1A, LRTM2, MAN1B1, CPLX1, TMEM203, ENTREP2, GNA12, UPF1, LRRFIP1,
SLC28A1, HLA-E, PLXNA3, SLC25A23, SPTBN4, COL4A3, KIF3B, ZNF207, TFCP2L1, MARCHF3, CTIF, GPT2, HK1, GPER1, DGKB, SHOX, SOCS4, KRT3, CXCR5, MAP3K3, HAUS5, HDLBP, VEZF1, MAVS, CHST10,
ZEB2, POLR2E, ZNF816-ZNF321P, GRK6, DRC3, STN1, RBSN, ZNF517, SH3BP2, USH1G, TMEM201, KIAA0513, POLH, STAU1, INSIG1, SP6, SOWAHD, SMCR8, STX11, SP7, TRAF3, DCAF5, SEPTIN1, ERCC1, SH3GLB1,
ACTR1A, PIK3R5, VSIR, DHCR24, GNG4, ANTXR2, ZNF629, PML, PHLDA2, SLC22A12, TSPAN33, TSPAN17, B4GALT5, PRR18, SOX11, ZBTB46, TSGA13, PURA, NSD2, ANO7, E2F2, ENPP7, C8orf82, ITPKC, HIPK2,
ZNF365, ZNF865, AGER, GUCY2C, BIRC5, CREB3L2, CPNE5, FGF23, GATAD1, RBM27, SRL, ZNF761, DNAJB2, SLC22A3, SH3RF3, LPIN2, AKAP6, SEC16A, UBQLN4, INAVA, CLEC4F, H6PD, KAZN, SERBP1, RXRA,
TFAP2B, TRIB2, SBK1, KCNQ4, NPTX2, AKT1, TDP1, MPRIP, MED13L, PGC, STRN4, MGAT4A, GUCD1, PRDX1, CDH4, TECPR2, DMRTB1, SLC35H1, MUC20, AKT3, IRAK1, EPHB4, CYGB, NR3C2, RBM38,
ZDHHC8, GDF6, TBCD, RPL28, MBTPS1, PIGL, KREMEN1, SRCIN1, NFATC1, MEGF6, PLA2G2D, KCTD2, PODXL, ALDH4A1, CACNA1I, TENM1, POM121, CKLF, SF3B5, FOXD4, ARHGEF7, GCK, EPOP, ZNF707, GOLM1,
NT5DC3, ZNF575, FHIP2A, FOXP4, GRAMD4, CFAP20, RREB1, LHFPL3, RBFA, ZNF407, WNT3, EPHA8, OPA3, PFKFB3, NCKAP5L, GALR2, CHFR, TMEM120B, CIITA, TBC1D24, GPR107, TPGS1, RPL32, LASP1, ARK2C,
DSG3, LMTK2, PCYOX1, LDLRAD3, KCNT1, XYLT1, RND2, ADARB1, AP3D1, SCARB2, CEP170B, SSTR5, SH3PXD2B, EBF1, CD248, DTX3L, TNFRSF8, CBFA2T2, HSD11B2, SYVN1, SAMD4A, BCL7A, TMEM79, MAPKBP1, THAP3,
ADM2, OAZ2, CBX4, CISD1, TOLLIP, PTTG1IP, GOLGA8A, FBXO10, RFX1, TANC2, VIPAS39, GPC1, VSTM2B, BRF1, CXCL12, SMAD2, ATXN2L, POLR2J3, FAM174C, RAX, VAX1, SRPK3, FOXD4L5, MITF, KLHL31,
ANO2, RAI1, FTO, COL12A1, DPP9, PPDPFL, GM2A, IL21R, DCUN1D3, BORCS8, TAPBP, ZNF853, TMPRSS7, AQP2, DAG1, PDLIM2, FOXD4L3, AMOTL1, RCOR1, KLHDC7B, ANKRD9, OSTM1, GPAT4, LMNB2, MYO19,
ENGASE, PKP1, CYP4F8, SH3BGRL2, D2HGDH, SLC37A4, ZNF516, ABHD2, DISP3, INSM1, ZNF324, ISX, MED26, ING5, CLUH, CDIPT, NXPH3, C12orf76, ZMIZ2, BMF, PCDH19, RAPGEF3, TUB, CLEC2D, ADRA2B,
DMD, PLCD3, WIPI2, SEPTIN9, HS1BP3, ARAP1, PDHA1, EZH1, SPRN, TCEANC2, ZNF566, RNF4, LINC02693, MBP, AP5Z1, GYG2, NSUN4, AGFG2, OSM, SENP1, NIPBL, CASZ1, CRHR1, M6PR, METRNL,
CDK5R2, PSD2, ATP9A, HSPB7, TNXB, MCC, NPHP4, HLA-DQB1, RASA3, PRTN3, LRCH1, ADARB2, CLCN7, GP1BB, MID1IP1, PAX2, HOOK3, PRNP, PHF21A, GAS2L1, MIEF1, PTH1R, GRB10, TP53I11, CTNND1,
CNNM2, C10orf105, HUS1, ZNF771, SFTPC, KSR2, KLF8, CLMN, MARVELD1, DNM1, TMEM179, RASD2, GPIHBP1, LRFN1, SLC15A2, YIPF6, UROS, TEKT5, ALG9, ROR2, ZNF264, DRAXIN, IGF1R, INSR, FAM20C,
MAPT, RPL36A, STX6, ESPN, PNCK, DTWD2, DPYSL3, FBXO46, P2RX4, PAGR1, NAT16, AK1, SEPHS1, ADGRE5, TUBB2B, GPR3, CTBP1, RRP7A, AFF2, SLITRK4, HIC2, NUB1, MFNG, POFUT2, NFE2L1,
WNT5B, SP1, RER1, MAPKAP1, INTS15, IGHMBP2, FLYWCH1, PARVA, CD6, OAS3, FAM124A, SDC3, OLIG1, ATCAY, TLX3, CD177, TRIM27, GCGR, FTCD, LRRC20, RFLNB, NFKBIB, C1orf116, TNRC6C, MICOS10,
MAP4, ARHGAP4, NDOR1, SETX, TMC5, VBP1, BBC3, ADAM23, MIF, CAVIN1, PITX1, BET1L, ACOXL, LYNX1, FBXW2, TRIO, CLTB, PPP2R2D, C1QL4, UTP25, PRXL2B, BAK1, SBNO1, TIMM9, UNC13A,
SACK1F, MAP7D2, USP36, SLC35F6, BBS5, KISS1, TMEM51, EYA4, C1QTNF8, MECP2, LUZP1, CES3, ULK2, YIF1B, WDFY4, ATP11A, C2CD2, H2AX, RALGAPB, ITIH5, STX16, PTPN14, RUBCN, FRMD1, SIRT5,
OLIG2, TNFAIP2, HPSE, AGAP2, NOL3, SLC12A2, ABHD8, NPEPL1, SYNGR1, EOLA1, AMZ1, FAM86C1P, GP5, IFNLR1, PAK2, CDC26, MED22, ERN2, RTN2, UBN1, MLLT1, IQCE, GOLGA8B, AGFG1, SLC45A4,
TICRR, CDHR5, TMEM97, CHMP4B, MICALL1, MAST4, MEGF8, SIM2, PDXK, OTP, NHERF1, STK35, TEAD3, RANGAP1, HSD3B7, RASD1, SAMD5, UBALD2, SCN4A, EEF2K, CRPPA, EEIG1, ANAPC2, CACNG8, UNC5C,
WNT8B, PHLDA3, TMOD4, WFDC5, DNAJB8, RGS12, PAQR4, CYB561D1, CEP68, USP2, DNM2, CELSR2, TRIM8, IYD, NMUR1, ST3GAL4, SRGAP3, C19orf12, FGFR1, ELK1, MYO16, MAPK11, KLHDC10, ANKLE2, OTX1,
GAL3ST3, CANT1, CUBN, HAVCR2, TMEM151B, PPP1R26, FAM78A, RPS6KA6, KCNA1, HEPACAM, ARL17A, CLDN3, DHRS12, ZFP30, EXPH5, GALNT2, MATN4, IQSEC2, SORCS2, COLGALT2, C15orf62, SSH1, MAPKAPK2, POGK, LHX3,
BAG5, TREM1, PITPNM1, MAJIN, SAMD14, SPATA3, NTRK2, ARFGEF1, ADRB3, COMT, LPP, EVPLL, SSTR1, SPOP, CYP11B2, C20orf202, LYPD3, KLF11, ACE, TK2, SCARA3, GJC2, PHF13, ADGRB2, SLC37A1,
FAM163A, MGRN1, TBX5, NUCB1, TMEM160, ZFP41, KY, CACNG7, RNF152, COX19, CTDSP2, CHD8, MVB12B, TET3, IMPA1, SGK1, FOXD4L4, EMD, GOSR2, SEZ6L, KCTD7, NFIX, NCAM1, BIN3, FURIN,
ADCYAP1, PHF19, PRKRIP1, SF3B3, KCNAB2, CTAG1B, TFDP2, PLA2G15, SNX20, PLCB3, CD37, EFNB2, SNX33, BCORL1, RPTOR, ACBD7, EFR3A, COPS7B, TMEM63A, ACTR5, MSC, FADD, SNX22, CBS, C17orf107,
NHP2, CDCA5, NATD1, CBARP, ATXN1L, PREX1, F7, EFHD2, SERINC5, TOX2, SLC26A8, PRR15L, SLC9A8, FOXK1, TEF, PANK1, SAMD12, WFIKKN2, DLGAP2, CSDC2, PALM, GPR61, RNF141, ZNF705A, TNFRSF10C,
RIPK4, KCNQ2, VPS13D, HTRA1, NEURL1, ZBTB45, MAU2, ERF, HTR4, RBM33, TRANK1, SNX29

Gene set: hsa-miR-4738-5p
